placental site trophoblastic tumor
Homo sapiens, Alliance of Genome Resources disease annotations

A choriocarcinoma that is characterized by low beta-hCG levels and arises from neoplastic transformation of intermediate trophoblastic cells.

Identifier: DOID:3596
Synonyms: placental-site gestational trophoblastic neoplasm; placental-site trophoblastic tumors; placental site trophoblastic tumour; placental trophoblastic tumor; placental trophoblastic tumors
Parent terms: is a choriocarcinoma
Evidence codes: IEP expression pattern

Associated genes (1):
- GPC3 (glypican 3): marker, IEP PMID:20868507
